negative regulation of macroautophagy
Saccharomyces cerevisiae S288C, Gene Ontology annotations

Any process that stops, prevents, or reduces the frequency, rate or extent of macroautophagy.

Identifier: GO:0016242
Synonyms: down regulation of macroautophagy; down-regulation of macroautophagy; downregulation of macroautophagy; negative regulation of starvation-induced autophagy
Parent terms: is a negative regulation of autophagy; is a regulation of macroautophagy
Regulates: negatively regulates macroautophagy
Child terms with annotated genes: negative regulation of mitophagy (5); negative regulation of autophagosome assembly (1)
Aspect: biological process
Evidence codes: IBA biological aspect of ancestor; IGI genetic interaction; IMP mutant phenotype

Genes annotated directly (9):
- TOR1 (phosphatidylinositol kinase-related protein kinase TOR1): involved in, IBA
- SIC1 (cyclin-dependent protein serine/threonine kinase inhibiting protein SIC1): involved in, IMP PMID:20417603
- PHO80 (Pho80p): involved in, IMP PMID:20417603
- KSP1 (putative serine/threonine protein kinase KSP1): involved in, IGI with ATG13 PMID:22447937; IMP PMID:22447937
- PHO85 (cyclin-dependent serine/threonine-protein kinase PHO85): involved in, IMP PMID:20417603
- XRN1 (chromatin-binding exonuclease XRN1): involved in, IMP (part of cellular response to nitrogen starvation) PMID:29465287
- TOR2 (phosphatidylinositol kinase-related protein kinase TOR2): involved in, IBA
- TAG1 (Tag1p): involved in, IMP (part of cellular response to nitrogen starvation) PMID:33536246
- PCL5 (Pcl5p): involved in, IMP PMID:20417603

Further genes annotated to more specific terms (6):
BRE5 CTR9 PAF1 PPG1 UBP3 UPF3
